microRNA set: gallbladder development (GO:0061010)
Species: Homo sapiens
Database: miEAA, GO Annotations indirect mature

microRNAs (20):
- hsa-let-7a-5p
- hsa-let-7b-5p
- hsa-let-7c-3p
- hsa-miR-136-5p
- hsa-miR-183-5p
- hsa-miR-18a-3p
- hsa-miR-21-5p
- hsa-miR-210-3p
- hsa-miR-30b-5p
- hsa-miR-369-3p
- hsa-miR-3936
- hsa-miR-421
- hsa-miR-4666b
- hsa-miR-4738-5p
- hsa-miR-4760-3p
- hsa-miR-604
- hsa-miR-647
- hsa-miR-664a-3p
- hsa-miR-6762-3p
- hsa-miR-6842-3p
